# G112

Organism: Homo sapiens
Source: Harmonizome dataset Klijn et al., Nat. Biotechnol., 2015 Cell Line Gene Expression Profiles
Set type: cell line
Association: gene-cell line associations by differential expression of gene across cell lines
Measurement: gene expression by RNA-seq

cell line derived from brain (Klijn et al., Nat. Biotechnol., 2015)

High expression (930):
PSRC1, QRICH2, PRPF38A, KBTBD6, CHD5, LRP8, SERBP1, BCL9, DEPDC1, ZZZ3, PPP1CB, SORT1, SMG7, ADGRV1, SESN3, TRIM45, CAPS, SSX2IP, WDR47, SLC25A44, ATPAF1, LOC100507564, DPYD, GASK1B, KBTBD7,
GCLM, MRTO4, DNAJB4, WDR3, SV2A, PMP22, STXBP3, PIPOX, MCM3AP, CLCC1, TTLL7, PLPP1, BTF3L4, TAF13, EXTL2, TOE1, ORC1, MAPRE3, GNAI3, TRMT13, LRRC8D, PLEKHG1, SASS6, ZNF691, C1orf52,
AHCYL1, CDC25C, STON1-GTF2A1L, MCM3AP-AS1, MIGA1, GSTM4, CC2D1B, COLGALT2, NSUN4, CNN3, NES, MAN1A2, GPATCH4, CENPL, RIT1, SNX7, PRMT2, EMC1, ARL4D, C1orf54, FER, TMCC1, TRIM16L, SACS, INKA2,
SLC16A1, SLC30A7, DISP1, STON1, KIF2C, ZRANB2, PCNT, ADAM17, ATP5PB, MTF1, MAGI3, LOC642852, VGLL4, ISG20L2, TCEANC2, SNAPIN, MALT1, PRPSAP1, SLC71A1, TPST1, LOC100129033, GSTM3, CELSR2, DIPK1A, ANKRD65,
USP33, MAP1A, NBEA, RPA1, KHDC4, PRDX1, ADAMTS4, SLC25A18, EXO5, ZNF644, CSF1, TMTC4, MROH7-TTC4, CACHD1, GCNT2, ABCD3, ERI3, CAPZA1, GEMIN8P4, CCDC18, SLC2A12, TTC4, TKT, DMWD, OGFRL1,
TAB2, SNORD55, NACC2, AGL, DIP2A, NDC1, DNTTIP2, ASH1L, C21orf58, PI4KB, MFAP3, SMIM13, CPT2, PRMT6, IGF1R, PRPF38B, SP3, CDCA8, IQGAP3, MKNK1-AS1, MAP1B, ITM2B, RAB4A, RPP40, RAB41,
HIGD1A, POMGNT1, TBCA, MOV10, SPAG17, UTP11, TAF5L, DDX20, LOC100507131, LAMP2, IFRD1, MKNK1, ERMAP, YBEY, SPC24, COL4A3, NPHP4, PMF1, SPHK1, PJA2, IPO9, ACVR2A, SNORD45C, YWHAG, GSTM1,
MIER1, TMEM9, TOGARAM2, PMF1-BGLAP, TM2D1, MIR555, ADAM19, PRSS12, YJEFN3, MFSD11, FSIP1, ABCB6, CYB5R5, SLC22A23, RADX, SF3B4, ZNF548, CDON, NRAS, DAPK2, FAF1, PSMB4, MED8, RPF1, FOXJ3,
GSTM2, NXPE3, SPECC1, TSPAN12, AKIRIN1, INAFM2, RTCA, YBX1, ARMH4, SCUBE3, RNF11, LOC646021, CMPK1, TMEM59L, FAM199X, MEIS2, TRIM16, TP53BP1, ST7L, RMDN2, ARHGAP18, KIF14, LDLRAD4, ARRDC4, BMPR1A,
VMAC, TRIM54, SMG5, NLRP9, ATXN7L2, NFYC-AS1, PGRMC1, QKI, RHBDL3, RBM8A, DMAP1, STIL, PHF23, PLCH1, TMEM161B, NRDC, ZNF532, UHMK1, GNG5, MBNL3, STRIP1, ZRANB2-AS1, C1orf53, PHTF1, ANKFY1,
RPS6KC1, NDUFA11, MYSM1, LOC100129534, GORAB, DCBLD1, COX20, AUTS2, GPR162, MIR3615, C1orf198, INAFM1, KIFAP3, LINC00997, CD58, GON4L, CYB561D1, PLXNA2, LIN9, AHCTF1, CLU, DNAAF19, SRSF11, NFYC, VPS45,
MRPS21, CLK2, TSACC, CDC20, DBT, ARL15, B3GLCT, KRABD2, SF3A3, URB2, PURB, SNAP47, NSL1, SLC27A3, GRIN3A, GNRH2, ENAH, MAP3K7, KTI12, AMPD2, HEATR1, HDDC2, OSBPL9, NDUFS5, LRRC39,
RUSC1, C1orf216, TSNAX, AIFM3, ZNF436, MIR4746, FZD5, TP73, SGSM2, THOC2, KIF4A, DR1, LTAP1, CTPS1, SFXN1, RGL1, PLCD4, TXNDC12, PAFAH1B1, BTBD1, PGM5P2, CSPG5, CEND1, LOC338667, APRG1,
GINS4, NAPEPLD, EBNA1BP2, SEMA3C, SYNJ1, CDC40, DPH2, CDIN1, CHTOP, HDAC9, MIR636, TMEM161B-DT, KLHL27, RAB3GAP2, NRCAM, DHRS11, ZMPSTE24, WDR77, EFNB2, DHX8, WDR55, EFR3A, RNF220, AASS, SYT11,
USP19, WARS2, CAP1, SNORD80, YRDC, ABCC2, LAMC1, RLIM, LPGAT1, ANKRD13C, SLC30A1, ZBTB20, EPHX1, RBMS1, MCC, CDKN2C, CAMSAP2, NPB, LOC286437, DPY19L1, SLC7A11-AS1, FUBP1, TUT4, ATG4A, MAPDA,
NOS1AP, BICD1, MUTYH, POFUT2, PKD1L2, FPGT, DPYSL3, NASP, APH1A, RNF115, SFXN5, NOTCH2, TIMM8A, TNPO1, GPN1, VKORC1L1, DHCR24, SRSF2, LGR4, CCDC142, PBX1, GPSM2, CSDE1, C3orf62, NR2C2,
ENO4, CRK, UBAP2L, IGSF3, C1orf50, PSMA5, BOC, GJA9, SCHIP1, PSMD4, EPS15, BCAN, GEM, GPRASP2, REEP1, NUCKS1, SLFNL1-AS1, TMEM69, HIP1, DMPK, IQCJ-SCHIP1, SQSTM1, GNRHR2, TMEM59, GPBP1L1,
DNM3, PURA, CEP97, TPM3, NF1, USP1, CHN1, ARPP19, ARNT, DEGS1, ZNF436-AS1, SELENOF, ZSCAN31, ARMCX5-GPRASP2, CENPF, RNF138P1, AKR1C3, PGAM2, MTNAP1, LYST, USP24, GOLGA7, HNRNPU, TOR1AIP1, ADCY5,
PALLD, SLC7A11, DHX30, MORN1, ZC3H12B, CHIC1, NIBAN1, ILF2, VAMP2, PKN2, LRIG2, YY1AP1, LOC100506459, ATP6V0B, CDCP2, NFIC, LIX1L, NKIRAS1, FLOT2, ATG7, COA6, THBS4, ZYG11B, C1orf35, ANP32E,
WNT10B, HERC2P2, DOCK10, VCF1, TUBB, MLLT11, INTS7, AP4B1-AS1, MECP2, KATNAL1, TEN1-CDK3, PRKAR2A, SLC26A11, PANX2, TMCC2, CCDC71, PRKAB2, ALG6, CA14, SLC25A12, GRK3, SAMD11, METTL2B, TTF2, SCARA3,
ZNF148, SZT2, LOC400590, WDR44, PARD3B, WRAP73, DIP2B, RTCA-AS1, ROBO3, CDH4, DSTYK, SLC9A6, DHFR, CLINT1, UMPS, LOC100128288, LINC01023, PRRT2, SYBU, ASH1L-AS1, SLC30A6, ROM1, ENC1, TAS2R5, PARS2,
CDC42SE1, PIP5K1A, ATXN1, SCAMP3, PLXND1, SNHG21, TBPL1, TFB2M, NTN1, SIKE1, JAKMIP3, SHC1, ARPC5, SLC39A1, GLS, RNF25, SSR2, NFIA, ITGB8, ACADM, LYSMD1, COL18A1, TEN1, INPP5B, AP4B1,
RASL11B, LOC100133039, PIPSL, EGF, COL4A4, UACA, IPO13, TRMT2A, ZNF587B, UBQLN4, CA13, GUSBP4, PGM2L1, SHOX2, SEC22C, ARL6IP6, CCT3, PIANP, LRP12, CENPQ, STRN, LTN1, ITGAV, DRC2, EPB41L4A,
UTRN, ARL4A, RCOR3, FGF2, TOM1L2, BUB1B, RPS8, CXADR, RABGGTB, ING3, KIAA0232, VAMP1, NEDD9, RRAGC, DPP8, BCAS2, C1orf226, ASAP3, WDR73, RRP15, ZNF684, TSSK3, INO80, SPHAR, HAP1,
SPRYD7, C6orf89, PLCE1, CGNL1, NR2F1, MAPT, MFSD2A, HELZ, VPS72, CBX2, GDAP2, CFAP53, LINC01140, IGF2R, RAD54L, MRC2, FKRP, MYO19, CHML, NBPF10, MAP4K3, NUDT6, NCDN, HECTD2, CIAO1,
GLI4, C1orf56, FBXL3, FASTK, MPZ, GJA9-MYCBP, SEC22B, NUMBL, RBSN, UCN, FRRS1, ATP8B2, PRPF3, ERCC3, LOC100288637, FBXO28, AKR7L, PLB1, PIGS, ZBED6, GATAD2B, RIPK1, GFOD1, RPAP2, EPHB3,
CRTC2, HS2ST1, TUBA1A, CIAO2A, FPGT-TNNI3K, YWHAE, VMA21, GPS2, MIAT, DNAH10, MYCBP, CTDSPL2, MAP2K5, ATP1A1, ZNRF2P1, TMEM51-AS1, SCMH1, CD160, MSTO2P, KIF2A, OAZ3, IFT25, ZFP69, HIPK1, BIRC5,
GPC1, POLR3C, HARS1, GLMN, BARD1, PHTF2, P4HTM, KIAA0319, MAFG, ETF1, ADGRB2, LRRC41, PSPH, COBLL1, DOK1, UPF3B, UBE2Q1, CDK3, FGFRL1, TOP3A, IMPA2, PHF6, KIF20A, RER1, EHBP1,
C1orf74, NDUFB2-AS1, PRCC, TMCO1, FTCD, ADPRS, TSNAX-DISC1, TRIM33, B4GALT2, PARP1, CHERP, SCRN3, CTTNBP2NL, LOC100132215, RBMXL1, PYGO2, HHIPL2, UCK2, GPAT3, TAOK1, PDGFC, FIRRM, REEP2, RIC8B, SUPT6H,
SDE2, GPATCH2, COQ8B, TRIP12, PPIL2, PGPEP1, DAP3, SLC46A3, ARV1, DDTL, SLC22A1, GSR, ZC3H13, DCAF4L1, NQO1, ATP2B4, NUP58, FZR1, KAZN, ARID5B, URB1, RLF, IFT172, TBCE, TOR1AIP2,
LYPD1, MRPL37, LIMCH1, CCDC93, DDT, VN1R1, EFTUD2, MTM1, UBE2M, EXOC6, SNX4, MSTO1, KCNN3, MIR4657, SIRT7, CLTC, EDEM3, EXOG, SH3BP5L, TSR1, BABAM1, RFC2, CCDC181, TMEM170B, SNORA67,
MAGT1, LRRC74BNL, ARIH2, PIDD1, SLC25A20, MIR186, MACF1, RBM20, SCARNA15, RBFOX3, L3HYPDH, SNHG20, KLHL20, NUFIP2, GPR39, C19orf44, PODXL, RIMKLA, SNORA14B, ASB16-AS1, TERT, AEBP2, SCAND2P, SPPL2A, CHST3,
ACAP3, CNOT4, STIM2, SRRM3, MAP3K2, MFAP1, TPR, HIVEP3, MVB12A, ARPC1A, NHERF1, IARS2, MTX1, USP22, OLFM2, MTX3, FLNA, NUP205, MORN2, STT3B, TXNRD1, PRKACB, ENSA, STK17A, SMAD6,
LINC00662, LINC00310, MIR2277, REEP5, SCNM1, FHL3, PSMD12, CRYZ, INTS3, SNORD45B, MARCHF1, HCN3, ZC3HC1, NDUFS1, NAA16, TRIT1, APC, POLR2A, ZNF324, UBE2G2, LOC100133286, GPAT4, TXLNA, CCDC34, LRRC40,
FAM20B, SLC2A5, MRPL24, LOC100129148, POGLUT1, RFX5, KCTD7, PTBP2, CHD1, SLC35F6, ITPR1, NLN, POLR1B, LSM11, ALX3, LMNA, ZNF280C, TNFAIP8L2-SCNM1, MLX, ETV3, ZBTB7B, KIAA1549, UBL4A, SNORD46, SLC19A1,
TMEM223, TAF1A, TMEM14A, KTN1, TBP, ZNF815P, CAMKK1, ARIH2OS, PGD, FAM53C, ATP11C, SPIN4, NOC2L, SULT1A1, YWHAQ, CERS2, LRRC42, KCTD2, ZNF35, TYW3, B3GAT2, LOC391322, FAM91A1, FAF2, MAP3K6,
RRP36, C6orf120, RASD1, SLC27A1, PSD3, RBM26, XPR1, NAB1, LYRM7, BGLAP, THAP7, THBS3, RSKR, SLIT1, ZNF530, PPIH, PTAR1, EFCAB12, CCNL2, USPL1, POLR2D, PIGK, UTP25, RBBP8, ZNF776,
DHX57, ID3, TARS2, SEPTIN4, KHDC1

Low expression (654):
SLC25A30, CDNF, H3C10, SLC2A13, RNF149, PAAF1, ZFAS1, TIMM9, PRDM11, LOC285074, CD55, MID1IP1, RHCE, STKLD1, DYNLRB1, RAB11FIP1, TFCP2, MEIOB, CYB5A, LCMT1, LOC286190, SCML2, SULT1A3, DORIP1, COMMD3,
FAM107B, LOC440028, STAM, DBP, ARL2, RPL22, L3MBTL1, NMRAL1, PXMP4, RPP38, TESMIN, WAPL, ZNF22-AS1, SIGIRR, ARL2-SNX15, TMEM260, LDAH, C4orf36, PTER, C9orf152, CEP250, TOMM20L, CTNNBL1, PRKCH, KICS2,
LOC341056, KRABD5, RNASET2, LTB, TSC22D3, PRR13, ANKRD31, RNF125, ZNF182, PRKRA, POC1B, PNPO, NCOA3, FAM24B-CUZD1, UXT, RALGPS2, DHRS7, RNF39, CDK5RAP1, WASHC3, RPL36AL, NCK2, ZNF616, DDX54, STK35,
TRIB1, CDIPT, USP43, LACTB2, ZNF141, TNFRSF10A, DHRS4-AS1, NIPAL1, FERMT3, COLEC11, IFT46, SLC25A27, KIF27, MST1P2, PIGU, HSPA2, SPATA7, LOC100129216, SNX31, SLX1A-SULT1A3, KHNYN, KAT14, PRR5, DMAC2, PARP8,
NLRC3, ABI1, VIL1, CFAP20DC, CCS, LMF1, HMOX2, DCLRE1C, CD79A, ZNF777, FBXW4, SLIRP-OT1, CFAP73, DDX11-AS1, TMEM123, SH3BGRL3, DPP3, GALNT18, TSR2, C12orf60, POU2F2, MTPAP, HEATR4, HNRNPUL2, B4GALT6,
ANGEL1, NAPSA, SLC39A5, PUS7L, PHKA2, MCTS2, DPF2, KDM2A, WWP2, RAD9B, TTC9C, EDF1, ZNF718, RPL13AP5, FOXP3, MAP3K7CL, MIR611, CDKL5, CYP2R1, TMEM258, RIOX1, LOC100506325, RFESD, HMGA1, CHMP2B,
LPIN3, KDELR1, MAP1LC3B, KCNQ1OT1, MDS2, CTNNBIP1, NPRL3, INTS13, TKFC, RAB6A, NUDT4B, CA5B, IRAG1, OTUD1, TXK, TYSND1, RABAC1, USP7, APOBR, CATSPERH, VSIR, GLUD2, RPS6KA2, KLF11, BANF1,
MPIG6B, DCAF4, SNHG8, AHCY, CREM, PHKA2-AS1, TVP23A, EIF2S2, ZBTB25, PABPC3, SNRPF, NAALADL1, RAB5B, ZFPL1, METTL1, ADAM8, GALNT6, DCP1B, NARS2, PLCH2, LOC100049716, COMMD3-BMI1, LZIC, TMEM216, SLC29A3,
LOC729162, SNHG15, CHMP4B, NUBP1, TRPC4AP, RIDA, LOC100293044, VRK2, MAPK15, EDEM2, EMILIN3, STPG1, NACA2, MIDEAS, ZNF395, MSL3B, AGMAT, BOLA1, DNM1L, FAM43A, NDUFA12, PTGDR2, ATP7B, NOPCHAP1, BRAP,
UVRAG, AHR, TNFRSF11A, MPHOSPH6, PEX5, PTPN3, CNDP2, ARL5B, CBFA2T2, LOC554206, TP53I11, ZNF823, ZNF738, H2AJ, YME1L1, STAT6, RTRAF, DHRS4L2, RHBDD1, ABCA15P, YARS2, GOLGA5, ZNF22, BAIAP2L1, CCDC22,
WAC, CCNJ, LINC03040, PRICKLE3, MPP7, CBR4, RPPH1, PLD6, RASGRF1, CYBA, ATP5F1E, RPGR, LTA4H, PIGV, GPKOW, PDLIM1, DEXI, CNPY3, ZNF267, ZNF564, FBXO7, TRIM68, NSUN6, LOC643770, ME1,
APLF, FZD6, LRRK1, SEC61B, MYBPC2, EHBP1L1, LOC145783, ETS2, WARS1, LOC100128164, ZFP64, IER3, ASAH2B, GALE, KLHL35, CIMIP7, XKR9, DNAH3, CNPY2, PRXL2A, LOC399815, RAB38, ACSL1, P4HA1, PABPC1,
CORIN, FAHD2A, MT-TA, ZFPM1, WDTC1, OSBP, AMBRA1, H2AC12, CTSC, MIR3917, DDB2, ZSCAN2, DNAJC14, PEBP1, MYO1D, SLC25A39, TM9SF4, KCNQ1, UBE2I, PTPA, UXT-AS1, PORCN, HNF1A, CYB5B, TMC2,
B4GALT4, EIF3F, ZNF19, NSMCE1, HNRNPUL2-BSCL2, TRIM59, ANXA11, USP53, HARBI1, DUS2, CSTF1, TXNRD3, BCLAF3, SLMO2-ATP5E, GALT, NUDT7, CCNG2, DCTN1-AS1, NFYB, ZNF189, SUV39H2, ECE2, CNOT2, RTF2, PRDM4,
MCCC2, YIF1A, RPS29, TMEM50A, ACO1, HNRNPH3, RAD9A, SNW1, CBLN3, TOLLIP-DT, GNAS, TMEM254-AS1, TMEM134, RALY, REXO4, MIR943, TCAF2, RAB18, NAA30, DENND1A, YPEL5, ZNF785, RNF10, TLNRD1, ZDHHC24,
ATP8A1, H19, SNRNP35, MLLT10, EPC1, LOC389906, MGLL, ADGRG2, PDGFA, REXO2, AASDH, FKBP2, COPZ1, LINC02901, APEX1, JMJD1C, STX4, ENTPD5, MIR1292, LPCAT2, MARK2, PET100, HOXB7, PLEKHG4, PET117,
RANBP17, PPP1R3D, RAB9A, NDUFB10, GRSF1, VPS29, PCLO, LOC100288798, GSPT1, LY6G5C, MPST, TEAD4, NKD1, PTRH1, RNF32-DT, UBE2V1, CSNK2A3, ADAP1, DLL4, SNHG5, LMTK3, DHRS4, DUSP10, THNSL1, PARP11,
BTN3A2, PTPRM, SPRYD3, MIR1244-2, ARFRP1, MICOS10-NBL1, RAB21, CHCHD6, UBE2D1, BMI1, PRKCZ, ZNF20, USF2, BAX, DLG3, ITCH, TEX30, ZNF763, HTATIP2, ALG9, TPRA1, KIAA2013, CDV3, KNDC1, IGHMBP2,
STX16, TMEM143, SLC25A6, BABAM2-AS1, INVS, SLC17A7, CMAS, TMEM230, MT-TM, CDKN1C, VPS4A, EMSY, DNAH14, MICOS10, RNF141, XKR8, LOC100506746, SETD3, C19orf73, TRAPPC2L, PPP1R15A, MIR3614, H2BC7, MYC, SSPOP,
ITFG2, BTNL9, AIP, TRAF6, BCL2A1, SP6, MYOM1, ABHD1, SMARCD2, NUDT9, STAU1, RPP38-DT, SNORA2C, HM13, UPB1, KIAA0586, PCIF1, LIPE, UBOX5-AS1, ZNF433, NRL, ZBED5-AS1, PPM1A, LOC100287896, HSF2BP,
ITPK1, KIF5B, RPL30, MYO1B, NR2C2AP, EEF1AKMT1, CAMSAP3, PALB2, FAM110A, UGP2, SNAI3-AS1, AK8, RSU1, PTGER4, PEDS1-UBE2V1, PPP2R3B, RNF122, PTDSS2, USP6, ALDH18A1, ITPR2, FCHSD2, AUH, CACNA1H, ZNF618,
ANKH, LIG3, SLX1A, PHF8, MT-TK, STX3, PYCR1, GTF2E2, MTERF3, CSNK2A2, MTRNR2L8, MAPK8, MIR1182, MT-TE, DNAAF10, TPP1, LTO1, MXI1, AMACR, KCNK6, MIS18BP1, RIN3, COX18, ZNF253, ZSWIM3,
BRMS1, NRBF2, CCT6B, RAB25, RPP25, C17orf100, POLA2, SEC61G, ZNF563, EHD4, LOC643387, ZNF354A, ZNF625-ZNF20, GCDH, DAZAP2, MAP4K1, DCAF17, DENR, ZNF442, BCL7A, COX6C, BRD3, ZNF544, AMPD3, YLPM1,
PHLDA2, PI4K2A, UQCRB, ZNRF1, DSG2, KDM1A, LACC1, PCBP2, FAM171A1, HSD17B8, CCDC86, TMEM126B, IRGQ, CDK2AP2, EFCAB11, PATL1, H1-0, PGAP2, SYS1, FOXN2, C11ORF48, ANKRD26, ARPC3, CUTALP, GAREM1,
NR2C1, PTPN6, C19orf48P, RNF208, SMIM26, VAPB, C11orf65, ATP5F1EP2, VPS13D, FLYWCH2, NDUFV2, LOC100505549, RAB3D, SAYSD1, MSRB2, CHORDC1, DSN1, ARHGAP12, MBP, PQBP1, ZNF23, DAAM1, LOC642361, GRIN2D, ZBTB3,
OSTF1, ZNF670-ZNF695, TSTD1, MT-TW, ACSS2, SKAP2, UBE4B, ACVR1B, USP27X, SUFU, FDX1, EEF1AKMT3, MED25, NPM1, SLC7A2, JARID2, QNG1, ATP5IF1, MAFF, HTR7P1, TRIM25, PARN, NEK6, TRIM8, TESK1,
IER2, FAM89B, TMEM97, SURF4
